miR-758-3p (seed UUGUGAC)
Homo sapiens, TargetScanHuman 8.0

Members: hsa-miR-758-3p UUUGUGACCUGGUCCACUAACC

Method: default predictions from seed matches in 3' UTRs; a lower score predicts stronger repression

Cumulative weighted context++ score -0.4 or lower (15):
SUCNR1, MAP2K1, RAD51, C5orf15, AL627171.2, LIN7A, SLC25A16, MEPE, NAA40, C9orf38, ZNF772, TERB1, PPP1R7, RBM15B, AC012215.1

Score from -0.4 to -0.2 (57):
UTP4 FBN1 NOP2 ZBTB7A DCDC2B FLI1 HLF CAMK4 CYP7B1 ZFPM2 KDM6A MRPL3 ST6GAL2 AHCY ILK FAM13A TSC22D2 TFRC ZNF613 MIA3 PKIA TMEM65 SLC14A1 LYRM2 PGRMC1
DARS2 STK40 PUM2 LVRN FRRS1L TVP23A ZNF618 BMP7 CNNM4 MMP16 HYCC1 SEPTIN8 CDH6 SUN2 MEIS2 VMP1 TAB1 VAPB PGP B3GNT9 CPEB4 PRKAR2B DNAJC28 ST6GALNAC3 RABEP1
TMPPE RHOQ ADAMTS17 C6orf120 AC138655.1 C1orf198 GOLPH3

Score weaker than -0.2, or not scored (199):
PTGR3, ITGB6, NOC3L, MBNL3, STRN, SYNGR2, SEC16B, ABHD10, BICRA, CACUL1, GALNT10, MAD2L1, NDNF, ENPP6, FASTK, WDR31, REPS2, RAB29, PLXDC2, DSTN, CDK13, QTMAN, SH2D7, LURAP1, C1GALT1,
AP3S2, CNTD1, SYNM, SLC38A1, YIPF4, PPP2R2C, CDK19, ANGPTL3, SNTB2, TFCP2L1, ARMC10, STAT5B, DCUN1D5, CSNK1A1, ABCA1, OTX1, RNF150, SNX11, ATP2B2, ERC1, SPTLC2, GPR61, GFAP, HNRNPA0, HMGB3,
BAMBI, MAP7, JOSD1, ANTXR2, MXD1, TRIP11, CAMK2N1, OSBPL10, CFL2, UTP14C, ELOC, MYH9, SCN1A, COL4A4, IDH2, KPNA3, MTDH, SRRM4, FAM161A, CEP15, CCNG1, DACT3, FTSJ3, CALCR, ARHGAP36,
LRIT3, RELN, GJA9, CENPP, DDX19B, ETV6, RASSF8, ENTPD7, ANGPT2, HMGA1, ARPIN-AP3S2, SLC12A3, KIF24, SGIP1, HMCES, GRIK3, MCMDC2, EEA1, CDHR2, IL6ST, MOB3B, BACH2, PDE7B, USP15, GSTO2,
S1PR1, CAMK1D, NUP37, TMEM59, SOCS7, BHLHE41, TMEM229B, STRN3, HIC2, NPNT, ZRSR2P1, TCEANC, CUX2, WDR41, CBX5, ZBTB38, PATJ, PLPP3, NT5C1A, ZNF609, ZC3H14, NSUN3, DCUN1D1, WWC1, TFAM,
GPR37, GDE1, PIK3CA, SPATA17, DDX5, FBRSL1, CADM1, TBX4, NCOA3, PLCL1, CTD-2054N24.2, ADD1, EIF5B, XPO4, RWDD4, CASP3, TET3, KCNV1, HSPA4L, FBXL7, NFE2L3, SV2C, UNC5D, ZFP91, STXBP1,
USP31, MAP4K3, SLC46A1, RBFOX3, GAD2, ANG, CENPO, LINC02898, PSTPIP1, SPRY1, JADE2, HNRNPU, ASXL2, FGD1, ERMP1, ZFHX3, CSNK1G1, PGM3, DUSP1, ADAMTS5, KHSRP, RYBP, USP6NL, WAC, PAX6,
TCF7L1, C1orf21, IAH1, VIL1, VEZF1, MYCBP, SRSF10, FGFBP3, DGKH, A1CF, FBXL20, EMSY, MIPOL1, NOTCH2, ZBTB20, TSPOAP1, SURF2, TP53I11, HIPK3, RBMS2, XYLT1, KBTBD13, EAF1, PGPEP1
